# Exstrophy of the bladder

Organism: Homo sapiens
Source: Enrichr library Rare Diseases GeneRIF ARCHS4 Predictions
Set type: genes associated with a disease
Resource: https://www.ncbi.nlm.nih.gov/gene/about-generif

Genes (200):
ABCA12 ABCC8 AC007389.1 AC111200.2 AC145141.1 AC156455.2 ACVR1C ADGRF4 ALCAM ANXA8L1 ARHGAP1 BPIFC CA12 CADPS CAPNS2 CASP14 CD59 CDSN CEP126 CERS3 CFC1 CHGB CHST5 CLCA2 CLDN1
COL17A1 COL4A3 COL4A4 COL4A6 COL8A2 CPE CRYBA2 CSNK1A1 CSTA CYSTM1 DCBLD1 DCUN1D3 DMKN DNAJC12 DNAJC3 DSC1 DSC2 DSC3 DSG1 DSG3 DSP ELAPOR1 ELL2 EMX2 ENPP2
ERO1B FAM114A1 FAM76A FAP FBLIM1 FGFBP1 FKBP9 FLG FLG2 FXYD6-FXYD2 FYB2 GCG GJB2 GJB3 GJB5 GJB6 GLS GLTP GPR87 GPX3 GRHL1 GSDMA HEPACAM2 HES2 HMGN5
HSD17B14 IDNK IFFO2 IL20RB IRF6 KCNMB2 KLK7 KPLCE KPRP KRT1 KRT14 KRT15 KRT17 KRT5 KRT6A KRT6B KRT77 KRTDAP LAMC2 LCE1C LCE2B LCE2C LCLAT1 LIN7C LORICRIN
LRIG3 LRP11 MARVELD2 MGARP MOB1B MTHFD2P1 MXRA7 MYO1B MYOC NAA20 NAV1 NCCRP1 NDNF NEUROD1 NIPAL1 NKX2-2 PALLD PAM PAPSS2 PARVA PCDH17 PCDHB1 PCSK2 PDGFA PEMT
PERP PGLYRP3 PKP1 PLA2G4D PLA2G4E PLA2R1 PNLIPRP3 POU6F2 PPL PTEN PTPRN QPCT RAB3B RAD52 REEP3 RFX6 RGPD5 RGS4 RGS9 RIN2 RP11-359M6.2 RP11-460G11.2 SACK1B SACK1F SAG
SAMD12 SAR1B SCG3 SCG5 SCGB2A1 SCGN SDC1 SEC22B SERPINB13 SERPINB5 SFN SGMS2 SHISAL2B SHOX SLC16A12 SLC29A4 SLC30A7 SLC30A8 SLC35F3 SLC38A4 SLC4A11 SLC7A8 SPATA17 SSR1 SSR4
SYT14 TCF23 TM4SF4 TMED4 TMEM176B TMEM236 TMEM263 TMEM59 TMEM61 TMPRSS11D TNS4 TPD52 TRIM29 TSLIG1 TTC22 TTC8 TTR TUSC3 UCN3 VLDLR WFDC5 WNT4 WNT7B ZDHHC2 ZNF750
